# telomere capping

Organism: Candidozyma auris
Source: Gene Ontology annotations
Aspect: biological process
Evidence codes: IEA electronic annotation

A process in which telomeres are protected from degradation and fusion, thereby ensuring chromosome stability by protecting the ends from both degradation and from being recognized as damaged DNA. May be mediated by specific single- or double-stranded telomeric DNA binding proteins.

Genes annotated directly (1):
- B9J08_004302: acts upstream of or within, IEA

Identifier: GO:0016233
Synonyms: telomere end protection
Parent terms: is a telomere maintenance
